Organism: Mus musculus
Source: Gene Ontology annotations
Aspect: biological process
Evidence codes: IEA electronic annotation; IMP mutant phenotype; ISO sequence orthology

Genes annotated directly (6):
- Kcnc2 (potassium voltage gated channel, Shaw-related subfamily, member 2): involved in, IMP PMID:10561420; IMP PMID:10903572; IMP PMID:11124984
- Kcnk15 (potassium channel, subfamily K, member 15): involved in, IEA
- Kcnk3 (potassium channel, subfamily K, member 3): involved in, IMP PMID:18094244; IEA
- Kcnk9 (potassium channel, subfamily K, member 9): involved in, IMP PMID:17728447; IMP PMID:18094244; IMP PMID:30416196; IMP PMID:36070380; 1 more
- Slc9a3 (solute carrier family 9 (sodium/hydrogen exchanger), member 3): involved in, ISO
- Trpc4 (transient receptor potential cation channel, subfamily C, member 4): involved in, ISO

GO term: regulation of action potential firing rate
Any process that regulates the frequency of action potentials in a spike train.
Identifier: GO:0099605
Parent terms: is a regulation of action potential
